# IQCC

Organism: Homo sapiens
Source: miEAA, miRTarBase mature

microRNAs (2):
- hsa-miR-192-5p
- hsa-miR-215-5p
